tRNA 3'-terminal CCA addition
Dictyostelium discoideum, Gene Ontology annotations

Post-transcriptional addition of the terminal 3' CCA sequence to a tRNA which does not encode this sequence within the primary transcript. CCA addition proceeds by the sequential addition of CTP, CTP, and then ATP to the 3' end of the tRNA, yielding a diphosphate with each nucleotide addition.

Identifier: GO:0001680
Parent terms: is a tRNA 3'-end processing
Aspect: biological process
Evidence codes: IBA biological aspect of ancestor; IDA direct assay; IEA electronic annotation

Genes annotated directly (2):
- DDB_G0271378 (hypothetical protein): involved in, IDA PMID:32717856; IBA; IEA
- DDB_G0293504 (hypothetical protein): involved in, IDA PMID:32717856; IBA; IEA
